CHST7 (Homo sapiens): relations recorded in curated interaction databases

CHST7 interacts with ARL10 (BioGRID) [PMID 33961781]; C1QTNF7 (BioGRID) [PMID 33961781]; C1orf54 (BioGRID) [PMID 33961781]; C3orf52 (BioGRID) [PMID 33961781]; CCL3 (BioGRID) [PMID 33961781]; CDH23 (BioGRID) [PMID 33961781]; CEACAM8 (BioGRID) [PMID 33961781]; CLEC12B (BioGRID) [PMID 33961781]; CST4 (BioGRID) [PMID 33961781]; FBXO6 (BioGRID) [PMID 32409323]; GLT8D2 (BioGRID) [PMID 26186194]; GOSR1 (BioGRID) [PMID 33961781]; GOSR2 (BioGRID) [PMID 33961781]; HFE (BioGRID) [PMID 33961781]; HIF1AN (BioGRID) [PMID 33961781]; ITPRIPL1 (BioGRID) [PMID 33961781]; LCN6 (BioGRID) [PMID 33961781]; MYC (BIND) [PMID 12808131]; NSUN4 (BioGRID) [PMID 33961781]; OGT (BioGRID) [PMID 32994395]; PDP1 (BioGRID) [PMID 33961781]; PEX19 (IntAct/BioGRID) [PMID 26186194, 28514442, 33961781]; POTEF (BioGRID) [PMID 33961781]; RIGI (BioGRID) [PMID 32513696]; RMND1 (BioGRID) [PMID 33961781].
CHST7 interacts with SCGB2A2 (BioGRID) [PMID 33961781]; STX5 (BioGRID) [PMID 33961781]; TMEM74 (BioGRID) [PMID 33961781]; TTYH1 (BioGRID) [PMID 33961781].